Disease: Behavioral variant of frontotemporal dementia
Species: Homo sapiens
Database: DisGeNET, all sources
UMLS: C4011788
Class: Disease or Syndrome

Score 0.3 or more (9):
- C9orf72 (C9orf72-SMCR8 complex subunit)
- GRN (granulin precursor)
- MAPT (microtubule associated protein tau)
- TREM2 (triggering receptor expressed on myeloid cells 2)
- SQSTM1 (sequestosome 1)
- PSEN1 (presenilin 1)
- VCP (valosin containing protein)
- CHMP2B (charged multivesicular body protein 2B)
- TMEM106B (transmembrane protein 106B)

Score below 0.1, mostly text-mined (26):
- NEFL (neurofilament light chain)
- TARDBP (TAR DNA binding protein)
- CSF2 (colony stimulating factor 2)
- LAMC2 (laminin subunit gamma 2)
- APOE (apolipoprotein E)
- APP (amyloid beta precursor protein)
- CHI3L1 (chitinase 3 like 1)
- FUS (FUS DNA/RNA binding protein)
- SMUG1 (single-strand-selective monofunctional uracil-DNA glycosylase 1)
- APOC1 (apolipoprotein C1)
- SLC25A20 (solute carrier family 25 member 20)
- RUNX1T1 (RUNX1 partner transcriptional co-repressor 1)
- CDR1 (cerebellar degeneration related 1)
- AKR1C4 (aldo-keto reductase family 1 member C4)
- DCTN1 (dynactin subunit 1)
- GBA1 (glucosylceramidase beta 1)
- IGFALS (insulin like growth factor binding protein acid labile subunit)
- MOBP (myelin associated oligodendrocyte basic protein)
- RAP1GAP (RAP1 GTPase activating protein)
- SLC6A4 (solute carrier family 6 member 4)
- SOD1 (superoxide dismutase 1)
- TOMM40 (translocase of outer mitochondrial membrane 40)
- SYNM (synemin)
- TPSG1 (tryptase gamma 1)
- TBK1 (TANK binding kinase 1)
- AD16 (Alzheimer disease 16)
